# OLIG3 (oligodendrocyte transcription factor 3)

Organism: Homo sapiens
Source: ChEA3, Enrichr query co-occurrence library
Content: the 300 genes that most often appear with the factor in gene lists submitted for enrichment analysis

Co-occurring genes (294):
GBX2 PCDH8 OTX2 NR5A2 PAX6 RFX4 OSER1 INSM1 SP5 FOXB1 SOX1 EBF1 PITX2 ZIC1 PAX3 LPAR1 SLC6A2 LHFPL3 SOX2 COL2A1 ZIC3 SP8 POU3F2 NEFM DDR2
ONECUT2 HOXA2 NEUROG1 NEUROG2 EBF2 AURKB EBF3 MSX1 NR2F2 NTRK2 MSX2 EGR2 PRDM1 ASCL1 POU4F1 EVX1 SALL1 LHX5 PRDM14 IRX5 ZIC2 MEIS1 MEIS2 GATA3 SOX11
SOX9 FOS IRX1 HES5 HAND1 SOX21 ESRRG BARHL2 IRX3 ISL1 OTX1 NR2F1 CYP26A1 BARX1 FOXD1 CXCR4 FOXD3 SALL3 ECEL1 PROX1 EN1 NEUROD1 NPPC NR4A2 TFAP2A
MECOM PAX7 OLIG2 TINAGL1 RSPO3 DACH1 GAP43 FOXA2 ESR1 TBX15 EN2 ZIC4 NR2E1 TFAP2B LHX2 PPP1R1B FEZF2 LMX1A EOMES NCOA3 HOXA1 VAT1L CACNA1A MAFB TWIST1
BMP7 LHX1 ADRA2A TRPM2 ZIC5 UNC5D IRF8 CRABP1 SLC35D3 FOXG1 PITX1 HOXC4 SIM1 RXRG ATOH1 PLAGL1 CELF4 SHOX2 GSX1 EGR1 SOX3 GAD1 SFRP2 PAX2 CREB5
EDNRB RBFOX1 NRXN1 HHAT ALX4 RUNX1T1 TBX3 FZD10 DLK1 DMRTA2 DBX1 OPCML FOXC1 LRIG1 BHLHE22 FZD9 ASIC2 WNT3A CDKN1A CDH19 WT1 PLXNC1 FST NELL2 BACH2
GPM6A POU3F3 LHX9 CADPS2 CADM1 TLX3 FLRT2 PTP4A3 UNCX EMX2 SOX17 KLF4 SHISA3 DLEC1 ALDH1A2 VCAN PHOX2B TBXT NGFR LHX4 SLC1A2 UNC5C FEZF1 MYB DDC
ADGRV1 KIF26B GAD2 NHLH2 NEUROD2 EFNA5 TBX5 GFRA1 BARHL1 LMX1B CDX2 HOXA3 HOXA5 NRN1 CUX2 CXCL10 SFRP1 TFAP2C CCN2 GRIK3 ONECUT1 LEF1 DLX5 ST8SIA2 KIRREL3
CCL2 SOX4 BCL11A PCSK1 TBR1 LGALS12 NTN1 WNT3 GADD45G RPRM RGMA IRX2 ERBB4 ALX1 WNT5A HAS2 PRDM13 SLIT2 PDGFRA FAM181B SOX14 FABP7 SEMA6A LHX3 TNFAIP3
AMER2 CHST8 IGFBP5 CHD6 CXXC4 VSIG2 PAX5 FOXA1 ATF3 ZEB2 SMAD3 KCNMA1 NHLH1 NOTCH1 RTN1 SHISA2 CACNA1E EPHA7 CXCL12 FOXQ1 HOXA7 NFIA EYA4 HOXB1 PCDH17
CTNND2 GRIN2A POU3F1 HOXA9 TENM4 HEY2 CDH6 SLC12A5 ZFHX4 LIN28A HAND2 FOXC2 DUSP6 NEFL EPHA4 TMEM132C NMNAT2 CASZ1 LIN28B PMEL GSC ID4 FLNC NKD1 TBX20
TMEM200A OTP MAF NSG2 PRKCB CDH22 CYP26B1 BHLHE40 GABRB3 FGFR2 POU4F2 CNMD SIX3 NTM TCF7L2 TMEFF2 ST8SIA3 DNPEP HOXD9
